GO term: nucleoside catabolic process
Species: Escherichia coli K-12
Database: Gene Ontology annotations
Description: The chemical reactions and pathways resulting in the breakdown of any one of a family of organic molecules consisting of a purine or pyrimidine base covalently bonded to a sugar ribose (a ribonucleoside) or deoxyribose (a deoxyribonucleoside).
Identifier: GO:0009164
Synonyms: nucleoside breakdown; nucleoside catabolism; nucleoside degradation
Parent terms: is a nucleoside metabolic process; is a nucleobase-containing small molecule catabolic process; is a glycosyl compound catabolic process
Child terms with annotated genes: purine nucleoside catabolic process (7); ribonucleoside catabolic process (6); 2'-deoxyribonucleoside catabolic process (3); pyrimidine nucleoside catabolic process (6)
Aspect: biological process
Evidence codes: IEA electronic annotation

Genes annotated directly (3):
- deoD (purine nucleoside phosphorylase): involved in, IEA
- mtn (5'-methylthioadenosine/S-adenosylhomocysteine nucleosidase): involved in, IEA
- udp (uridine phosphorylase): involved in, IEA

Further genes annotated to more specific terms (8):
- add (adenosine deaminase)
- cdd (cytidine/deoxycytidine deaminase)
- deoC (deoxyribose-phosphate aldolase)
- rihA (pyrimidine-specific ribonucleoside hydrolase RihA)
- rihB (pyrimidine-specific ribonucleoside hydrolase RihB)
- rihC (ribonucleoside hydrolase RihC)
- xapA (xanthosine phosphorylase)
- yqfB (N(4)-acetylcytidine amidohydrolase)
